Organism: Homo sapiens
Source: MSigDB 2026.2.Hs, GO molecular function

Members (38):
- ADCYAP1 (adenylate cyclase activating polypeptide 1)
- AGRP (agouti related neuropeptide)
- ASIP (agouti signaling protein)
- AVP (arginine vasopressin)
- CALCB (calcitonin related polypeptide beta)
- CARTPT (CART prepropeptide)
- CCK (cholecystokinin)
- CORT (cortistatin)
- CRH (corticotropin releasing hormone)
- ECRG4 (ECRG4 augurin precursor)
- GAL (galanin and GMAP prepropeptide)
- GHRH (growth hormone releasing hormone)
- GRP (gastrin releasing peptide)
- HCRT (hypocretin neuropeptide precursor)
- NMB (neuromedin B)
- NMU (neuromedin U)
- NPFF (neuropeptide FF-amide peptide precursor)
- NPPA (natriuretic peptide A)
- NPS (neuropeptide S)
- NPVF (neuropeptide VF precursor)
- NPY (neuropeptide Y)
- NTS (neurotensin)
- OXT (oxytocin/neurophysin I prepropeptide)
- PCSK1N (proprotein convertase subtilisin/kexin type 1 inhibitor)
- PENK (proenkephalin)
- PNOC (prepronociceptin)
- PPY (pancreatic polypeptide)
- PRLH (prolactin releasing hormone)
- PYY (peptide YY)
- PYY3 (peptide YY 3 (pseudogene))
- QRFP (pyroglutamylated RFamide peptide)
- SPX (spexin hormone)
- TAC1 (tachykinin precursor 1)
- UCN (urocortin)
- UCN2 (urocortin 2)
- UCN3 (urocortin 3)
- VGF (VGF nerve growth factor inducible)
- VIP (vasoactive intestinal peptide)

Gene set: GOMF_NEUROPEPTIDE_ACTIVITY
neuropeptide activity
Exact source: GO:0160041
